Disease: Chagas disease
Species: Rattus norvegicus
Database: Rat Genome Database disease ontology annotations
Description: A trypanosomiasis that is a tropical parasitic disease caused by the flagellate protozoan Trypanosoma cruzi, which is transmitted to humans and other mammals by an insect vector, the blood-sucking assassin bugs of the subfamily Triatominae (family Reduviidae), most commonly species belonging to the Triatoma, Rhodnius, and Panstrongylus genera. The symptoms include fever, fatigue, body aches, headache, rash, loss of appetite, diarrhea, vomiting, swelling of the eyelids and myocarditis.
Identifier: DOID:12140
Synonyms: American trypanosomiasis; Chagas' disease with digestive system involvement; Chagas' disease with nervous system involvement; Chagas' disease with other organ involvement; South American trypanosomiasis
Parent terms: is a trypanosomiasis
Child terms with annotated genes: Chagas Cardiomyopathy (7)
Evidence codes: IDA direct assay; IEP expression pattern; IMP mutant phenotype; ISO sequence orthology

Genes annotated directly (13):
- Ccl2 (C-C motif chemokine ligand 2): IEP PMID:16844401
- Ccl3 (C-C motif chemokine ligand 3): IEP PMID:16844401
- Ccl5 (C-C motif chemokine ligand 5): IMP PMID:20452453
- Chrm2 (cholinergic receptor, muscarinic 2): ISO PMID:9148906
- F2 (coagulation factor II, thrombin): ISO PMID:20699256; ISO PMID:21866301
- Hspa4 (heat shock protein family A (Hsp70) member 4): ISO PMID:21801456
- Ifng (interferon gamma): IDA PMID:10684988
- Il23a (interleukin 23 subunit alpha): susceptibility, ISO PMID:23182712
- Prg2 (proteoglycan 2, pro eosinophil major basic protein): ISO PMID:29545200
- Ptgs2 (prostaglandin-endoperoxide synthase 2): ISO PMID:26305786
- RT1-Db1 (RT1 class II, locus Db1): susceptibility, ISO PMID:19811437
- Soat1 (sterol O-acyltransferase 1): ameliorates, ISO PMID:31236660
- Vim (vimentin): IEP PMID:22199233 | severity, ISO PMID:22199233

Further genes annotated to more specific terms (5):
Il10 Mbl2 Nos2 Pcna Pik3cg
